CHRAC
Sus scrofa, Gene Ontology annotations

An ISWI complex that contains an ATPase subunit of the ISWI family (SNF2H in mammals, Isw2 in S. cerevisiae), an ACF1 homolog, and additional small histone fold subunits (generally two of these, but Xenopus has only one and some additional non-conserved subunits). CHRAC plays roles in the regulation of RNA polymerase II transcription and in DNA replication and repair.

Identifier: GO:0008623
Synonyms: chromatin accessibility complex
Parent terms: is a ISWI-type complex
Aspect: cellular component
Evidence codes: IBA biological aspect of ancestor

Genes annotated directly (2):
- CHRAC1 (chromatin accessibility complex subunit 1): part of, IBA
- POLE3 (DNA polymerase epsilon 3, accessory subunit): part of, IBA
